response to caffeine (GO:0031000)
Mus musculus, miEAA, GO Annotations indirect mature

microRNAs (46):
- mmu-miR-5101
- mmu-miR-24-3p
- mmu-miR-7b-5p
- mmu-miR-185-5p
- mmu-miR-181a-5p
- mmu-miR-15a-5p
- mmu-miR-145a-5p
- mmu-let-7b-5p
- mmu-miR-1943-5p
- mmu-miR-466l-5p
- mmu-miR-3473a
- mmu-miR-3470b
- mmu-miR-669f-3p
- mmu-miR-26a-5p
- mmu-miR-1192
- mmu-miR-466k
- mmu-miR-466d-5p
- mmu-miR-466i-5p
- mmu-miR-350-3p
- mmu-miR-144-3p
- mmu-miR-669o-5p
- mmu-miR-1971
- mmu-miR-335-5p
- mmu-miR-669b-5p
- mmu-miR-451a
- mmu-miR-425-5p
- mmu-miR-1981-5p
- mmu-miR-139-5p
- mmu-miR-758-3p
- mmu-miR-3087-3p
- mmu-miR-291b-3p
- mmu-miR-1896
- mmu-miR-495-3p
- mmu-miR-466f
- mmu-miR-3471
- mmu-miR-883b-5p
- mmu-miR-3110-5p
- mmu-miR-126a-3p
- mmu-miR-17-5p
- mmu-miR-669c-5p
- mmu-miR-882
- mmu-miR-875-5p
- mmu-miR-101b-3p
- mmu-miR-335-3p
- mmu-miR-340-5p
- mmu-miR-5125
